Thoracic thymus_CT1_double positive thymocyte
Homo sapiens, Harmonizome dataset HuBMAP ASCT+B Annotations

Link: http://purl.obolibrary.org/obo/CL_0000809
Set type: cell type
Association: gene-cell type associations from curated genetic association studies
Measurement: association by various assays and literature curation

Genes (10):
CD1A, CD1B, CD1E, CD4, CD8A, CD8B, ELOVL4, SH3TC1, SMPD3, UHRF1
